Disease: autosomal recessive chronic granulomatous disease 3
Species: Saccharomyces cerevisiae S288C
Database: Alliance of Genome Resources disease annotations
Description: A chronic granulomatous disease characterized by that autosomal recessive inheritance has material basis in mutation in the NCF4 gene on chromosome 22q12.
Identifier: DOID:0070194
Synonyms: autosomal recessive CGD, cytochrome B-positive, type III; autosomal recessive chronic granulomatous disease cytochrome b-positive type III; CDG3; CGD3; chronic granulomatous disease, due to NCF4 deficiency; GRANULOMATOUS DISEASE, CHRONIC, AUTOSOMAL RECESSIVE, CYTOCHROME B-POSITIVE, TYPE 3
Parent terms: is a autosomal recessive disease; is a chronic granulomatous disease
Evidence codes: IEA electronic annotation

Associated genes (1):
- BEM1 (phosphatidylinositol-3-phosphate-binding protein BEM1): implicated via orthology, IEA based on NCF4 (Hsa)
